Organism: Candida albicans SC5314
Source: Gene Ontology annotations
Aspect: biological process
Evidence codes: IBA biological aspect of ancestor

Genes annotated directly: involved in, IBA (4):
- CAALFM_C401820CA (ribose phosphate diphosphokinase subunit)
- CAALFM_C500260WA (ribose phosphate diphosphokinase subunit)
- PRS1 (ribose phosphate diphosphokinase subunit)
- PRS5 (ribose phosphate diphosphokinase subunit)

GO term: 5-phosphoribose 1-diphosphate biosynthetic process
The chemical reactions and pathways resulting in the formation of 5-phosphoribose 1-diphosphate, also known as 5-phosphoribosyl-1-pyrophosphate.
Identifier: GO:0006015
Synonyms: 5-phosphoribose 1-diphosphate anabolism; 5-phosphoribose 1-diphosphate biosynthesis; 5-phosphoribose 1-diphosphate formation; 5-phosphoribose 1-diphosphate synthesis; 5-phosphoribosyl-1-pyrophosphate biosynthesis; 5-phosphoribosyl-1-pyrophosphate biosynthetic process
Parent terms: is a ribose phosphate biosynthetic process; is a 5-phosphoribose 1-diphosphate metabolic process
